TOLFENAMIC ACID
Homo sapiens, Probes & Drugs

Targets (29):
- ADORA3 (adenosine A3 receptor): biochemical pActivity 4.92
- ADRA1A (adrenoceptor alpha 1A): cellular pActivity 5.02
- ADRA2A (adrenoceptor alpha 2A): cellular pActivity 4.7
- AKR1C3 (aldo-keto reductase family 1 member C3): inhibitor; biochemical pActivity 8.1
- AR (androgen receptor): biochemical pActivity 4.33
- ATG4B (autophagy related 4B cysteine peptidase): biochemical pActivity 5.09
- CYP1A2 (cytochrome P450 family 1 subfamily A member 2): biochemical pActivity 5.5
- CYP2C19 (cytochrome P450 family 2 subfamily C member 19): biochemical pActivity 4.8
- CYP2C9 (cytochrome P450 family 2 subfamily C member 9): biochemical pActivity 5.5
- CYP3A4 (cytochrome P450 family 3 subfamily A member 4): biochemical pActivity 4.85
- FABP2 (fatty acid binding protein 2): biochemical pActivity 5.21
- FBXO3 (F-box protein 3): biochemical pActivity 4.8
- FTL (ferritin light chain): biochemical pActivity 4.55
- HIF1A (hypoxia inducible factor 1 subunit alpha): biochemical pActivity 5.0
- HPGD (15-hydroxyprostaglandin dehydrogenase): biochemical pActivity 4.85
- HTR1A (5-hydroxytryptamine receptor 1A): cellular pActivity 4.66
- HTR2A (5-hydroxytryptamine receptor 2A): cellular pActivity 4.82
- KMT2A (lysine methyltransferase 2A): biochemical pActivity 4.75
- LMNA (lamin A/C): biochemical pActivity 5.15
- MAPT (microtubule associated protein tau): biochemical pActivity 4.72
- MEN1 (menin 1): biochemical pActivity 4.75
- MT-CO2 (mitochondrially encoded cytochrome c oxidase II): biochemical pActivity 5.89
- PGR (progesterone receptor): biochemical pActivity 4.58
- PLA2G1B (phospholipase A2 group IB): biochemical pActivity 5.11
- PTGS1 (prostaglandin-endoperoxide synthase 1): antagonist; biochemical pActivity 6.22
- PTGS2 (prostaglandin-endoperoxide synthase 2): antagonist; biochemical pActivity 5.65
- RORC (RAR related orphan receptor C): biochemical pActivity 4.8
- TTR (transthyretin): biochemical pActivity 5.61
- USP2 (ubiquitin specific peptidase 2): biochemical pActivity 5.0
